Gene set: CREB1
Organism: Homo sapiens
Source: Harmonizome dataset JASPAR Predicted Transcription Factor Targets
Set type: transcription factor
Association: target gene-transcription factor associations predicted using known transcription factor binding site motifs
Measurement: association by computational motif search
cAMP responsive element binding protein 1. This gene encodes a transcription factor that is a member of the leucine zipper family of DNA binding proteins. This protein binds as a homodimer to the cAMP-responsive element, an octameric palindrome. The protein is phosphorylated by several protein kinases, and induces transcription of genes in response to hormonal stimulation of the cAMP pathway. Alternate splicing of this gene results in two transcript variants encoding different isoforms. [provided by RefSeq, Jul 2008] (NCBI Entrez Gene Database, 1385)
Link: http://www.ncbi.nlm.nih.gov/gene/1385

Genes (3401):
A1BG AANAT AASDH AATF ABAT ABCC12 ABCF2 ABCF3 ABCG1 ABCG5 ABHD13 ABHD14A ABHD15 ABHD17B ABHD18 ABI3BP ABLIM1 ABLIM3 ABR ABRACL ABTB3 ACAA2 ACAD9 ACADM ACAT2
ACBD5 ACD ACHE ACKR1 ACKR4 ACOT13 ACOX3 ACSBG1 ACSL3 ACSL4 ACSL6 ACSM2B ACSS1 ACTL6B ACTR3C ACTRT1 ACTRT3 ADA2 ADAD2 ADAM10 ADAM22 ADAMTS15 ADAMTS6 ADAMTSL3 ADAP1
ADCK5 ADCY10 ADCY5 ADGRB2 ADGRE5 ADGRF3 ADGRG4 ADGRG7 ADH6 ADHFE1 ADM2 ADO ADPRS ADSS1 AEBP1 AEBP2 AFF2 AFF3 AFF4 AFG1L AGAP4 AGAP5 AGAP9 AGBL1 AGBL5
AGMO AGO3 AGPAT4 AGTPBP1 AHCYL1 AHCYL2 AHNAK2 AHSA2P AIF1 AIFM3 AIG1 AIMP2 AIP AIRIM AK2 AKAP13 AKAP14 AKAP19 AKAP6 AKNA AKR1C2 AKT1S1 AKT2 ALDH3A1 ALDH3B1
ALDH4A1 ALDOA ALG1 ALG12 ALG2 ALKBH4 ALPG ALS2 ALYREF AMACR AMBP AMD1 AMDHD2 AMELX AMELY AMER3 AMOTL1 AMPD2 AMT AMY2A AMZ2 ANAPC10 ANAPC11 ANGPT4 ANGPTL4
ANK1 ANK2 ANK3 ANKEF1 ANKHD1 ANKHD1-EIF4EBP3 ANKMY2 ANKRD10 ANKRD11 ANKRD17 ANKRD24 ANKRD28 ANKRD33B ANKRD37 ANKRD42 ANKRD44 ANKRD50 ANKRD52 ANKRD53 ANKRD6 ANKRD9 ANKS1A ANKS3 ANKS4B ANXA13
AOC2 AP1G1 AP1G2 AP1M2 AP3D1 AP3M1 AP4M1 AP5S1 APBB1 APCDD1L APEX1 APOC2 APOL2 APOLD1 APTX AQP3 AQP7 AQP8 ARAF ARAP1 ARAP2 ARC ARCN1 ARF4 ARG2
ARHGAP19 ARHGAP22 ARHGAP6 ARHGAP9 ARHGDIA ARHGEF10L ARHGEF26 ARHGEF37 ARHGEF38 ARHGEF7 ARIH1 ARIH2 ARIH2OS ARK2C ARL10 ARL3 ARMC10 ARMCX3 ARMCX5 ARMCX5-GPRASP2 ARMS2 ARPC4 ARPC5L ARRDC2 ARSB
ARSF ARSL ART3 ARTN ASB1 ASB12 ASB13 ASB2 ASB4 ASB9 ASCC3 ASH2L ASIC2 ASPHD1 ASPSCR1 ASTN1 ASXL3 ATAD2B ATAD3A ATAD3B ATE1 ATF1 ATF3 ATG2A ATIC
ATL3 ATN1 ATOX1 ATP10D ATP11AUN ATP13A4 ATP1B3 ATP2A2 ATP2B1 ATP2B3 ATP4A ATP5F1B ATP5F1D ATP5MC1 ATP5ME ATP5MGL ATP6AP1L ATP6V0A2 ATP6V0B ATP6V0C ATP6V0D1 ATP6V0E1 ATP6V0E2 ATP6V1B2 ATP6V1C1
ATP6V1C2 ATP6V1F ATP6V1G1 ATP8B1 ATP9B ATRIP ATRX ATXN3 ATXN3L ATXN7 AUP1 AURKA AURKC AVPI1 AVPR1A AVPR2 AWAT2 AZI2 AZU1 B3GALNT2 B3GALT1 B3GNT5 BAAT BAG3 BAG6
BANF1 BANF2 BARD1 BARHL1 BATF BATF3 BCAM BCAR1 BCL2L11 BCL7C BCR BCS1L BDH2 BDP1 BEND6 BEND7 BEST1 BET1L BFSP2 BHMT BICD1 BIRC2 BIRC7 BLM BLOC1S3
BLOC1S5 BLTP2 BLVRB BMERB1 BMX BOK BORCS5 BPIFA2 BPIFA3 BPIFB2 BPNT2 BPY2 BPY2B BPY2C BRAF BRAT1 BRCA1 BRCA2 BRDT BRF1 BRINP2 BRK1 BRME1 BRS3 BRSK1
BSCL2 BTAF1 BTBD16 BTBD18 BTBD19 BTBD6 BTBD9 BZW2 C10orf53 C11orf21 C12orf43 C14orf180 C15orf40 C15orf61 C16orf54 C16orf78 C16orf82 C17orf107 C17orf67 C18orf32 C19orf47 C19orf48P C1orf174 C1orf210 C1orf35
C1QC C1QL2 C1QTNF2 C2 C20orf144 C22orf15 C22orf31 C22orf42 C2CD2 C2CD4A C2CD4C C3orf22 C4orf17 C5orf22 C5orf24 C5orf34 C5orf46 C5orf47 C6orf132 C6orf136 C6orf52 C8orf33 C8orf74 C8orf82 C9orf72
CA11 CA12 CA14 CAAP1 CABLES1 CABS1 CACNA1S CACNB2 CACNG3 CALCA CALCB CALCOCO1 CALCR CALHM1 CALHM4 CALM1 CALM2 CALM3 CALML4 CALN1 CAMK2B CAMK2N2 CANT1 CAPN11 CAPN15
CAPN3 CAPN9 CAPRIN2 CAPSL CARD14 CARD16 CARD17P CARMIL2 CARS1 CARS2 CASKIN1 CASP1 CASP10 CASP14 CASP9 CASS4 CASTOR3P CBFA2T3 CBLL2 CBR1 CBS CBX4 CC2D1A CC2D2A CC2D2B
CCAR1 CCDC124 CCDC125 CCDC13 CCDC144NL CCDC154 CCDC158 CCDC166 CCDC171 CCDC172 CCDC183 CCDC185 CCDC22 CCDC25 CCDC32 CCDC43 CCDC47 CCDC57 CCDC63 CCDC74A CCDC74B CCDC77 CCDC78 CCDC81 CCDC90B
CCDC91 CCL11 CCL14 CCL18 CCL20 CCL23 CCL28 CCN1 CCN4 CCNA2 CCNH CCNL2 CCNO CCNT1 CCR3 CCRL2 CCZ1 CD160 CD163 CD1B CD1E CD24 CD248 CD2AP CD300C
CD302 CD33 CD4 CD44 CD53 CD59 CD68 CD7 CD79A CD8A CDADC1 CDC14B CDC25B CDC25C CDC26 CDC34 CDC37 CDC42 CDC42EP4 CDC45 CDC5L CDCA8 CDCP2 CDH17 CDH19
CDH23 CDH26 CDH8 CDIP1 CDK11B CDK13 CDK2AP2 CDK5R2 CDK6 CDK7 CDKN2A CDKN2C CDNF CDV3 CDX1 CEACAM1 CEACAM19 CEACAM21 CEACAM7 CEBPB CEBPD CEBPZ CELF1 CEMP1 CENATAC
CENPA CENPC CENPE CENPF CENPI CENPK CENPQ CENPS CENPS-CORT CEP126 CEP15 CEP43 CEP57 CEP70 CEP76 CEP95 CERCAM CERS1 CERS5 CERS6 CERT1 CETN2 CFAP100 CFAP119 CFAP36
CFAP61 CFAP74 CFAP90 CFAP96 CFAP97 CFHR4 CFL1 CFL2 CFLAR CGA CGREF1 CH25H CHAF1A CHAT CHCHD2 CHCHD3 CHD1L CHEK1 CHGB CHKB CHMP1B CHN2 CHPF CHRD CHRM1
CHRNA2 CHRNB1 CHST15 CHST2 CHST8 CHTOP CHUK CHURC1 CHURC1-FNTB CIAO1 CIBAR1 CILP CILP2 CIMIP1 CIMIP4 CINP CIP2A CIPC CIRBP CIRSR CISD1 CIZ1 CKAP2 CKMT1A CKS2
CLASRP CLCN3 CLCN5 CLCN6 CLDN14 CLDN15 CLDN17 CLDN18 CLDN6 CLEC10A CLEC12A CLEC1A CLEC3A CLEC3B CLEC4A CLIC1 CLIP2 CLK1 CLPB CLPTM1L CLPX CLSTN2 CLTCL1 CLTRN CLUL1
CLXN CMC2 CMIP CMKLR2 CMTM3 CMYA5 CNDP1 CNGA1 CNGA3 CNGA4 CNN1 CNN2 CNOT6L CNOT8 CNPPD1 CNPY1 CNR1 CNTNAP4 COA3 COA4 COA6 COA7 COG2 COG7 COIL
COL17A1 COL18A1 COL20A1 COL26A1 COL5A1 COL6A6 COLGALT1 COLGALT2 COMMD10 COMMD3-BMI1 COMMD9 COMT COPS3 COPS7B COQ10A COQ3 COQ8B CORO1A COX20 COXFA4L3 CPA3 CPD CPNE1 CPNE3 CPNE6
CPS1 CPSF3 CR1 CRB1 CREB1 CREM CRHBP CRK CRMP1 CROCC CRTAC1 CRYBB2 CRYGA CSAG1 CSF2 CSF2RA CSF2RB CSGALNACT2 CSH1 CSH2 CSHL1 CSN2 CSNK1D CSNK1G2 CST1
CST7 CST9 CST9L CSTF1 CT83 CTC1 CTCF CTDNEP1 CTDP1 CTF1 CTNNBL1 CTR9 CTSK CTSO CTTN CUTA CUX1 CWC25 CX3CR1 CXADR CXCL12 CXCL8 CXorf49 CXorf49B CXorf51A
CXXC5 CYFIP1 CYP11A1 CYP11B1 CYP17A1 CYP1A2 CYP4A11 CYP4F11 CYP4F8 CYP4V2 CYP51A1 CYP7A1 CYP7B1 CYTH2 CYTH4 D2HGDH DAB1 DAD1 DALRD3 DAPK2 DAPP1 DBT DCAF11 DCAF12L2 DCAF15
DCDC2 DCLK2 DCP1A DCT DCTN1 DCTN4 DCUN1D2 DDAH1 DDAH2 DDC DDN DDO DDX10 DDX21 DDX28 DDX3X DDX3Y DDX42 DDX5 DDX51 DDX53 DEDD2 DEF6 DEFB103A DEFB103B
DEFB119 DEFB4A DENND1B DENND2C DENND3 DENND5A DENND6A DEPDC1 DESI1 DFFA DGAT2 DGCR2 DGKD DGUOK DHRS9 DHRSX DHX40 DIDO1 DISC1 DKKL1 DLGAP2 DLGAP4 DLK2 DMBT1 DMBX1
DMTN DNAH1 DNAH14 DNAH9 DNAI3 DNAJA2 DNAJA4 DNAJB5 DNAJB6 DNAJB8 DNAJC1 DNAJC16 DNAJC17 DNAJC27 DNAJC6 DNASE2 DNASE2B DNM1L DNPEP DOC2A DOCK1 DOCK5 DOCK8 DOHH DOP1A
DOP1B DPEP1 DPF1 DPH7 DPY19L3 DRC2 DRD1 DRD5 DROSHA DSN1 DSTYK DTHD1 DTNBP1 DTX2 DTYMK DUS1L DUS3L DUSP1 DUSP10 DUSP15 DUSP16 DUSP22 DUSP28 DUSP8 DXO
DYNC2I2 DZANK1 E2F3 E2F5 EAF1 EARS2 EBAG9 EBF4 ECHDC2 ECHS1 ECM2 EDARADD EDN1 EDNRA EDRF1 EED EEF1A1 EEF1AKMT3 EEF1B2 EEF1D EFCAB13 EFNA2 EFTUD2 EGFLAM EGLN2
EGR1 EHD4 EID2B EIF1AD EIF1AX EIF2AK1 EIF2B4 EIF2D EIF2S3 EIF3A EIF3B EIF3C EIF3CL EIF3D EIF3H EIF3I EIF4A1 EIF4A2 EIF4A3 EIF4E EIF4E3 EIF5 EIF5AL1 EIPR1 ELANE
ELAVL1 ELAVL2 ELAVL4 ELFN2 ELL ELMO1 ELOC ELOF1 ELOVL7 ELSPBP1 EMC10 EMC7 EMCN EML4 ENHO ENKD1 ENOPH1 ENPP3 ENSA ENTHD1 ENTPD6 ENTREP1 EPB41 EPHA2 EPHA5
EPHA6 EPHB3 EPHX4 EPM2AIP1 EPPK1 EPRS1 ERAP2 ERCC6 ERGIC1 ERI3 ERLIN1 ERMAP ERMP1 ERO1A ERO1B ERVFRD-1 ESCO2 ESF1 ESPN ESPNL ESR1 ESRRA ESS2 ESYT2 ETF1
ETFB ETFBKMT ETNK2 ETV2 EVC2 EVI5L EVPL EVX2 EXO1 EXOC1 EXOC3-AS1 EXOC6B EXOC8 EXOSC7 F11 F11R F12 F8A1 F9 FABP1 FABP3 FABP4 FABP5 FABP6 FADS3
FAM107A FAM107B FAM110A FAM111A FAM120B FAM131A FAM13A FAM13B FAM169BP FAM170A FAM171B FAM180A FAM184A FAM187B FAM20C FAM220A FAM241A FAM24B FAM25A FAM3C FAM47E FAM53A FAM53C FAM76A FAM76B
FAM78A FAM81A FAM89A FAM89B FAM8A1 FAM9B FANCD2 FANCM FARS2 FARSA FAT2 FBRS FBRSL1 FBXL13 FBXL16 FBXL20 FBXL3 FBXL9P FBXO15 FBXO24 FBXO25 FBXO31 FBXO34 FBXO38 FBXO39
FBXO40 FBXO45 FBXO48 FBXW4 FBXW8 FCGBP FCN3 FEM1A FFAR3 FGD3 FGD5 FGF13 FGFRL1 FGL1 FGR FHIT FHL1 FIGN FKBP1A FKBP2 FKBP3 FKBP6 FKBP8 FLACC1 FLG2
FLII FLNA FLRT1 FLT1 FLT3 FMC1 FMO4 FMOD FN1 FN3K FNDC11 FNDC9 FNTA FOLR3 FOS FOSB FOSL2 FOXC2 FOXE1 FOXE3 FOXF1 FOXF2 FOXI2 FOXK2 FOXO3
FOXO4 FOXR2 FOXRED1 FRAS1 FRAT1 FRAT2 FRS2 FSCN1 FSD2 FSHB FSTL5 FTCD FUNDC1 FUT4 FYB1 FZD3 FZR1 G3BP2 G6PD GABARAP GABARAPL1 GABRA6 GABRG2 GAD2 GADD45A
GADD45B GADD45GIP1 GAL3ST3 GALC GALNT11 GALNT8 GALNT9 GALP GALR2 GALT GAN GAP43 GAPDHS GARIN5B GARRE1 GAS7 GATA2 GCM1 GCNT7 GDAP2 GDF1 GDF9 GDPGP1 GEMIN4 GFI1
GFM2 GFRA3 GGA1 GGA3 GGNBP2 GGT1 GH1 GH2 GHITM GINM1 GINS3 GIPC3 GJB1 GJB3 GK GLG1 GLIS3 GLMP GLOD4 GLRB GLRX2 GLRX3 GLT6D1 GLT8D1 GLUL
GLYR1 GMFG GMPPA GNA12 GNA15 GNAI2 GNAL GNAS GNAT1 GNB1 GNB5 GNG3 GNG4 GNPNAT1 GOLGA4 GOLGA5 GOLGA8A GOLGA8B GOLGB1 GOLPH3 GON4L GORASP2 GOSR2 GP5 GP6
GPAA1 GPBP1 GPC1 GPC6 GPCPD1 GPI GPM6B GPN2 GPN3 GPR108 GPR18 GPR19 GPR20 GPR3 GPR39 GPR55 GPR6 GPR68 GPRC5A GPRC5B GPRC6A GPRIN3 GPSM3 GPX4 GRAMD1A
GRAMD1C GRB10 GRIN1 GRK3 GRM1 GRM2 GRM8 GRN GRPEL1 GSAP GSDMB GSDME GSG1 GSK3B GSN GSTA4 GSTK1 GSTM3 GSTM5 GSTP1 GSTZ1 GTF2A1 GTF2B GTF2F1 GTF3A
GTF3C1 GTPBP1 GTPBP2 GTSF1L GUCA2B GUCY2C GUF1 GUK1 GYG2 H1-5 H2AB1 H2AB3 H2AC16 H2AC8 H2AJ H2AZ2 H2BC11 H2BC8 H3C14 H3C15 H4C11 H4C2 H4C4 HADH HAGH
HAMP HAO1 HAS1 HAUS2 HAUS5 HAUS6 HAX1 HBD HCCS HCFC1 HCFC1R1 HDAC4 HDAC5 HDAC8 HDX HEATR1 HEBP1 HECA HELZ2 HEPH HERC1 HES4 HEY2 HFM1 HGD
HGF HGSNAT HHIP HIBCH HIC2 HINFP HIRA HIVEP2 HIVEP3 HLA-A HLA-DMB HLA-G HLTF HMCES HMGA2 HMGB1 HMGB2 HMGCS2 HMGXB4 HMOX2 HMX2 HNMT HNRNPA3 HNRNPC HNRNPDL
HNRNPH2 HNRNPL HNRNPUL2 HORMAD1 HOXA1 HOXA7 HOXC10 HOXC8 HPN HPS5 HPSE2 HRH1 HRH2 HS2ST1 HS3ST2 HS3ST3A1 HSD17B2 HSF2 HSF4 HSP90AB1 HSP90B1 HSPA12A HSPA1L HTR1D HTR3D
HTR3E HTR4 HTR5A HTRA2 HTRA4 HUS1 HVCN1 HYAL3 IBSP ICA1 ICAM3 ICE2 ICMT ID1 IDH3B IDH3G IER3 IFFO2 IFI27L1 IFIH1 IFITM2 IFNA13 IFNGR1 IFNGR2 IFNL2
IFNLR1 IFNW1 IFRD1 IFRD2 IFT172 IFT20 IFT22 IFT27 IFT54 IFT80 IFTAP IGF1 IGF2 IGFBP6 IGFL1 IGFN1 IGHMBP2 IGLL1 IGSF9 IHH IK IKBKE IL11RA IL15 IL17C
IL17D IL18R1 IL18RAP IL19 IL1R1 IL1RN IL22 IL23A IL24 IL2RB IL31 IL32 IL36B IL36RN IL3RA IL4I1 IL6 ILF3 ILRUN IMMT IMPDH1 INAFM1 ING1 ING5 INMT
INO80E INPP5D INPP5K INSC INTS2 INTS4 INTS5 IPO11 IPO5 IQCF2 IQCF5 IQSEC3 IRAG1 IRAK1 IRF2BP1 IRF2BP2 IRX2 IRX4 ISCA1 ISG15 ISG20L2 ISL2 ISLR2 ISM1 ISX
ITGA9 ITGAE ITGB1BP1 ITGB2 ITGB4 ITGB6 ITPKC ITPR1 ITPR3 ITPRIPL1 ITSN1 IWS1 IYD IZUMO1 JAK2 JAM2 JMY JOSD1 JOSD2 JPH2 JUNB JUND KALRN KANK2 KANK3
KBTBD11 KBTBD4 KCNAB1 KCNAB2 KCNB1 KCNB2 KCNC2 KCNE2 KCNF1 KCNH4 KCNIP2 KCNJ12 KCNJ13 KCNJ16 KCNJ4 KCNJ9 KCNK16 KCNK2 KCNK3 KCNK7 KCNN3 KCNN4 KCNQ1 KCNQ2 KCNS2
KCNT1 KCNV2 KCTD1 KCTD15 KCTD7 KDM2A KDM4B KDM6A KDM7A KIAA0408 KIAA0930 KIAA1217 KICS2 KIF16B KIF1A KIF1B KIF21A KIF22 KIF4A KIF4B KIF6 KIFC3 KIN KIR2DL4 KIR2DS3
KIR2DS4 KIR3DL2 KIR3DS1 KISS1 KLC4 KLF4 KLHL12 KLHL2 KLHL21 KLHL31 KLHL6 KLK10 KLK8 KLK9 KLRF1 KLRK1 KMT2C KMT2E KMT5B KMT5C KNDC1 KNL1 KNOP1 KPTN KRT10
KRT17 KRT19 KRT2 KRT39 KRT75 KRT80 KRT86 KRTAP10-11 KRTAP10-4 KRTAP10-8 KRTAP10-9 KRTAP15-1 KRTAP3-1 KRTAP4-11 KRTAP4-5 KRTAP5-1 KRTAP5-10 KRTAP5-11 KRTAP5-2 KRTAP5-3 KRTAP5-7 KRTAP9-2 KRTAP9-3 KRTAP9-4 KRTAP9-8
KYAT3 L1CAM L3MBTL1 LAIR2 LAMP2 LAMP5 LARP1B LARP6 LARP7 LAS1L LBR LCE3C LCLAT1 LCN1 LCN10 LDAH LDHAL6A LDLRAD3 LDLRAD4 LEKR1 LELP1 LEMD1 LENG8 LENG9 LETM1
LETM2 LGALS16 LGALS9B LGALS9C LGR4 LHFPL7 LHX2 LIAS LIAT1 LIG1 LIG4 LILRA4 LILRA5 LIMK2 LIMS1 LINC01587 LINC01600 LINC03040 LINC03124 LIPA LIPC LIPE LIPG LIPM LMAN1
LMAN2L LMBRD1 LMO3 LMTK2 LOC154872 LONRF1 LORICRIN LOXL3 LPIN2 LPO LPP LRBA LRFN2 LRIF1 LRRC32 LRRC4 LRRC52 LRRC58 LRRC69 LRRC74A LRRC8D LRRCC1 LRRTM3 LRSAM1 LRTM2
LRWD1 LSM2 LSM5 LSMEM1 LSP1 LTAP1 LTBP1 LTBP2 LTF LY9 LYAR LYLDT1 LYPD5 LYPD6B LYPLA1 LYRM4 LYSMD2 LYST LYZ LYZL6 MAB21L1 MACIR MACO1 MACROD2 MACROH2A2
MAD2L1 MAD2L1BP MAFB MAG MAGEA6 MAGEA9 MAGEB18 MAGEC3 MAGEE2 MAGT1 MAMDC4 MAMSTR MAN1C1 MANBA MANEAL MAOA MAP1LC3A MAP1S MAP2K1 MAP2K2 MAP2K3 MAP2K4 MAP3K7 MAP3K7CL MAP3K9
MAP7 MAPK1 MAPK10 MAPK11 MAPK8 MAPK8IP2 MAPK8IP3 MAPKAP1 MAPKAPK3 MAPRE3 MARCKS MARCO MARK2 MARS2 MAZ MB MBD1 MBD3L1 MBD4 MBNL1 MBOAT2 MBOAT4 MBOAT7 MC1R MCAM
MCCC2 MCF2L MCHR1 MCIDAS MCM10 MCM4 MCM7 MCTP2 MCUR1 MECP2 MED14 MED18 MED22 MED26 MED29 MED30 MED4 MEF2D MEP1B MEPCE MEST METAP1D METTL21C METTL25 METTL27
METTL8 MFSD1 MFSD6L MGLL MGME1 MID1IP1 MIEF2 MIEN1 MIF MIMS1 MINK1 MIS18BP1 MITF MKKS MKRN2 MKS1 MLH1 MMD MMP10 MMP11 MMP8 MOAP1 MON1B MON2 MORF4L2
MOSPD3 MOV10L1 MOXD1 MPDU1 MPDZ MPP1 MPV17L2 MRAP2 MRGPRE MRGPRX2 MRGPRX3 MRPL16 MRPL2 MRPL21 MRPL43 MRPL52 MRPL58 MRPS18B MS4A4A MSANTD2 MSH4 MSH6 MSI2 MSL2 MSL3
MSLN MSRA MST1 MT1A MT1E MTERF3 MTERF4 MTHFR MTMR1 MTRF1 MTRNR2L7 MTTP MTURN MTX3 MUC20 MUC5B MUC7 MUM1 MUS81 MVB12A MVK MXD3 MXRA7 MYBPC1 MYCBP2
MYH10 MYH13 MYH9 MYL1 MYL10 MYL12A MYL12B MYL3 MYNN MYO1B MYO1F MYRF MZT2A N4BP1 N4BP2L1 N4BP2L2 NAA16 NAA40 NAA60 NAA80 NADK2 NAF1 NAGPA NANS NAPG
NAPRT NAPSA NARS1 NAT10 NAT2 NAT8B NATD1 NAV2 NAXE NBEAL1 NBR1 NCBP1 NCCRP1 NCOA1 NCR1 NCR3LG1 NDC1 NDC80 NDFIP2 NDNF NDOR1 NDRG3 NDST3 NDUFA12 NDUFA13
NDUFA2 NDUFA5 NDUFB2 NDUFC1 NDUFS4 NDUFS5 NDUFV1 NECAP1 NEDD1 NEDD4L NEK1 NEK9 NELFB NEURL1 NEURL1B NEUROD2 NEUROD4 NF1 NF2 NFASC NFATC2IP NFATC4 NFE2 NFKBIB NFKBIZ
NGDN NGFR NGLY1 NHP2 NIF3L1 NIT1 NKAPL NKIRAS2 NKRF NKX6-1 NKX6-2 NLRP1 NLRP4 NLRP8 NME9 NMRAL1 NMUR1 NNMT NOC4L NOL11 NOL12 NOL4 NOS1 NOTCH1 NOTO
NPHP1 NPHS1 NPR1 NPTX2 NR1D2 NR1H2 NR2C1 NR2C2AP NR4A1 NR4A2 NR4A3 NRARP NRDC NRG1 NRL NRXN3 NSD3 NSDHL NSG2 NSMCE1 NSMCE4A NSMF NSRP1 NSUN5 NSUN7
NT5C3A NT5DC2 NTHL1 NTMT1 NTMT2 NTNG1 NTRK2 NUBPL NUDCD1 NUDCD3 NUDT1 NUDT11 NUDT16 NUDT16L1 NUDT18 NUDT21 NUDT7 NUDT9 NUFIP2 NUMB NUMBL NUP133 NUP188 NUP98 NUPR1
NUTM2G NWD1 NXF1 NXF5 NXPE3 OAS2 OASL OAT OCA2 OCEL1 OCIAD1 OCM ODC1 OFCC1 OGDH OLFM1 OPA3 OPN1LW OPN4 OPRL1 OR2H1 OR2L13 OR52K1 OR5M3 ORAI1
ORAI2 ORC5 ORC6 OSBP2 OSBPL2 OSBPL6 OSER1 OSR2 OTC OTOF OTUB2 OTUD5 OTUD7A OXNAD1 OXR1 OXSR1 P2RY11 P2RY12 P2RY6 PA2G4 PABPC1 PABPC5 PACSIN1 PADI1 PAFAH2
PAICS PAIP1 PAK1 PAK1IP1 PAK3 PALD1 PALM2AKAP2 PALS1 PAM16 PAQR3 PARD6A PARK7 PARP4 PARP9 PASK PAX9 PBRM1 PC PCBD1 PCBP4 PCCB PCDH15 PCDH19 PCDH7 PCDH8
PCDHA6 PCDHAC2 PCDHGA11 PCK1 PCK2 PCNA PCNT PCSK1 PCSK9 PDCD1LG2 PDCD2 PDCD5 PDCL PDE10A PDE3B PDE4D PDE6B PDE7A PDE8A PDLIM5 PDPK1 PDRG1 PDX1 PDXP PDZD11
PDZD7 PDZD8 PEG3 PENK PEPD PES1 PEX11B PFAS PFKFB3 PFKM PGAP2 PGAP4 PGBD5 PGBDF PGF PGGHG PGM1 PGM2L1 PGRMC2 PGS1 PHACTR2 PHEX PHF10 PHF12 PHF20L1
PHGDH PHLDA3 PHLPP1 PHOX2A PI15 PI4K2A PI4KA PIAS1 PIAS4 PICK1 PIDD1 PIGA PIGG PIGP PIGR PIGU PIK3C2B PIK3CG PIK3R1 PIK3R3 PIK3R5 PIM2 PIP5K1C PIRT PISD
PITHD1 PITPNA PITX2 PIWIL4 PKD1L1-AS1 PKIB PKM PKN1 PKP1 PKP4 PLA2G2A PLA2G2D PLA2G2F PLA2G4C PLA2G4F PLAAT5 PLAC1 PLAC8L1 PLAGL1 PLAT PLCD3 PLCE1 PLCXD2 PLD1 PLD6
PLEC PLEK PLEKHA4 PLEKHG2 PLEKHG4 PLEKHH3 PLEKHN1 PLET1 PLGRKT PLIN5 PLK1 PLPP6 PLSCR1 PLSCR5 PMAIP1 PMEPA1 PMFBP1 PMS2 PMVK PNISR PNKD PNKP PNMA5 PODNL1 POGLUT1
POGZ POLA1 POLA2 POLD2 POLDIP3 POLE4 POLG POLH POLR1C POLR1H POLR2A POLR2D POLR2I POLR3K POMK POMT2 POMZP3 POP4 POP5 POPDC1 POTEE POU2AF2 PPARA PPARGC1A PPAT
PPBP PPCDC PPCS PPDPF PPFIA1 PPIB PPIL4 PPM1B PPM1D PPP1R10 PPP1R12A PPP1R13L PPP1R14B PPP1R15A PPP3CB PPP4C PPP4R2 PPP4R3B PPP6R3 PPWD1 PRAF2 PRAMEF14 PRCP PRDM1 PRDM10
PRDM11 PRF1 PRKACA PRKAR1A PRKAR2B PRKCZ PRKD2 PRKDC PRKRA PRKX PRMT3 PRMT7 PRMT9 PROCR PROM1 PROS1 PRPF4 PRPF6 PRPSAP2 PRR11 PRR13 PRR18 PRR23C PRR27 PRR3
PRR30 PRR5 PRR9 PRSS35 PRSS55 PRSS8 PSMA4 PSMB1 PSMB11 PSMB4 PSMB9 PSMC3 PSMD12 PSMG2 PSMG3 PTAR1 PTGES PTGFR PTGIR PTGS2 PTH PTH2 PTP4A1 PTPDC1 PTPN20
PTPN4 PTPN5 PTPN6 PTPRCAP PTPRG PTPRN PTPRO PTPRS PTPRU PTRH1 PTRH2 PTS PURA PURB PUSL1 PWP1 PWWP2B PXMP4 PXYLP1 QPCTL QSER1 R3HDM2 RAB17 RAB28 RAB2B
RAB31 RAB34 RAB35 RAB39A RAB3A RAB40B RAB40C RAB42 RAB5C RAB5IF RAB6A RAB6B RABEP1 RABGAP1L RABGEF1 RABGGTA RABIF RABL2A RABL2B RABL3 RAD17 RAD23A RAD9A RAI1 RALGAPA1
RALGAPA2 RALGDS RAMAC RAMP2 RAMP3 RANBP1 RANBP2 RAP1A RAP1GAP RAP1GAP2 RAP2A RAPGEF6 RARA RARS2 RASAL2 RASGRF1 RAVER1 RB1 RBBP5 RBBP6 RBBP8NL RBFA RBKS RBM12 RBM22
RBM25 RBM27 RBM3 RBM42 RBM45 RBM4B RBMXL2 RBMY1A1 RBMY1B RBMY1D RBMY1E RBMY1F RBMY1J RBP1 RBP5 RCAN1 RCBTB1 RCC2 RCCD1 RCE1 RCN2 RCOR1 RDH14 RECQL RECQL4
REL RELA RELB RELL1 RELT REM2 RERGL RFNG RFPL2 RFPL3 RFX1 RFX3 RFX4 RGL3 RGPD2 RGPD3 RGR RGS12 RGS14 RGS4 RGS6 RHAG RHBDF1 RHEB RHOBTB2
RHOF RHOJ RHOT1 RHOV RIC1 RICTOR RIF1 RIMS1 RIMS4 RIN2 RINT1 RIPPLY2 RITA1 RLF RMI2 RMND1 RMND5B RNASE11 RNASE13 RNASE9 RNASEH1 RNF103 RNF138 RNF139 RNF14
RNF144B RNF152 RNF166 RNF17 RNF170 RNF180 RNF183 RNF186 RNF20 RNF34 RNF44 RNPEPL1 RNPS1 RO60 ROGDI ROR2 ROS1 RPA3 RPAP1 RPAP3 RPL12 RPL13A RPL18 RPL21 RPL24
RPL35 RPL37 RPL37A RPL39 RPL41 RPL7A RPL8 RPL9 RPLP0 RPLP1 RPLP2 RPP25 RPP38 RPRD1B RPS10 RPS11 RPS13 RPS14 RPS15 RPS27 RPS3 RPS6KA1 RPS6KB2 RPS6KC1 RPS9
RRAGD RRP1 RS1 RSAD2 RSBN1 RTBDN RTEL1 RTL8B RTN4R RTP1 RUFY3 RUNX1 RUNX3 RXRB RXRG S100A2 S100A7P3 S1PR2 SAA2 SAA2-SAA4 SAAL1 SAFB2 SAGE1 SAMD10 SAMD4B
SAP25 SAP30L SAR1A SAXO6 SC5D SCAMP1 SCAMP5 SCAND1 SCARF2 SCD SCEL SCFD1 SCG2 SCGB1D2 SCGB2B2 SCN2B SCN3A SCN4A SCN5A SCP2 SCRN3 SCUBE1 SDCBP SDF4 SDHAF3
SDHAF4 SDS SEBOX SEC11A SEC14L1 SEC16A SEC16B SEC22C SEC23B SEC24A SEC61A1 SEH1L SEL1L SELE SELENBP1 SELENOM SELENOS SEMA4A SEMA4C SEMA4G SEMA6B SENP2 SENP5 SENP8 SEPHS2
SERINC2 SERINC5 SERPINA7 SERPINA9 SERPINF1 SERTAD3 SETX SEZ6L SEZ6L2 SF1 SF3A1 SFPQ SFRP1 SFTPA1 SFTPA2 SFTPB SFTPC SFXN1 SFXN2 SGF29 SGIP1 SGTA SH2B1 SH2B3 SH2D4A
SH3BGRL SH3BGRL3 SH3BP5 SH3GL1 SH3KBP1 SH3RF3 SHISA6 SHMT1 SHPRH SIAH2 SIDT1 SIDT2 SIGLEC12 SIGLEC6 SIK1 SIK3 SIKE1 SIM1 SINHCAF SIPA1 SIRPG SIRT6 SKA3 SKAP2 SKIC8
SKIL SLAMF6 SLAMF7 SLBP SLC10A3 SLC10A6 SLC12A2 SLC12A4 SLC12A5 SLC12A6 SLC13A3 SLC14A1 SLC15A2 SLC16A1 SLC16A10 SLC16A3 SLC19A2 SLC1A5 SLC20A2 SLC22A10 SLC22A12 SLC22A13 SLC22A17 SLC22A6 SLC22A9
SLC23A3 SLC25A14 SLC25A17 SLC25A19 SLC25A25 SLC25A37 SLC25A41 SLC25A45 SLC26A4 SLC26A8 SLC27A4 SLC27A6 SLC28A3 SLC29A1 SLC2A10 SLC2A3 SLC2A5 SLC30A5 SLC31A1 SLC32A1 SLC35A2 SLC35A4 SLC35D2 SLC38A6 SLC38A7
SLC39A11 SLC39A14 SLC41A3 SLC43A1 SLC44A2 SLC45A2 SLC4A2 SLC4A4 SLC5A4 SLC60A2 SLC66A1LP SLC66A3 SLC67A1-AS SLC6A12 SLC6A14 SLC6A18 SLC71A2 SLC7A1 SLC7A14 SLC7A6 SLC7A6OS SLC9A8 SLC9D1 SLCO1B3 SLFN14
SLITRK6 SLN SLU7 SLX4IP SMAD7 SMARCA1 SMARCA4 SMARCA5 SMC2 SMC5 SMCHD1 SMDT1 SMG8 SMG9 SMIM14 SMIM21 SMOC2 SMOX SMPDL3A SMPDL3B SMTN SMTNL1 SMTNL2 SMYD3 SNAP25
SNAP91 SNAPC5 SNCA SNPH SNRNP27 SNRNP40 SNRPA SNRPD2 SNRPD3 SNTN SNX18 SNX21 SNX22 SNX27 SNX3 SNX33 SOD2 SOFU1 SOHLH2 SON SORBS3 SOX12 SOX17 SOX21 SOX30
SOX6 SOX9 SP110 SP5 SP8 SPAG4 SPAG5 SPANXA1 SPANXB1 SPANXC SPANXN3 SPANXN4 SPATA12 SPATA17 SPATA2 SPATA20 SPATA22 SPATA3 SPATA31A5 SPATA31A6 SPATA31F1 SPATA32 SPATA4 SPATA46 SPATA7
SPATC1L SPATS1 SPCS1 SPCS2 SPDL1 SPDYE1 SPDYE3 SPDYE5 SPDYE6 SPECC1 SPEM2 SPIN2B SPINK13 SPINT4 SPIRE1 SPIRE2 SPMIP3 SPMIP6 SPNS2 SPOCK1 SPON2 SPP2 SPRED2 SPRR1A SPRTN
SPRY1 SPRYD4 SPSB1 SPTA1 SPTB SPTBN4 SPTLC1 SPTSSA SRD5A1 SREBF1 SRL SRP68 SRRD SRRM2 SRRT SRSF1 SS18L1 SSH1 SST SSTR1 SSTR4 SSUH2 SSX2IP SSX4 SSX4B
ST18 ST3GAL5 ST6GAL1 ST6GALNAC6 ST8SIA2 STAG3L1 STAG3L2 STAG3L3 STAG3L4 STAP1 STARD3 STARD3NL STAT1 STAT3 STAT4 STAT6 STATH STAU2 STC1 STEAP2 STH STIL STIMATE STIMATE-MUSTN1 STK11
STK32A STK38L STMN1 STMN4 STOM STRADA STRAP STRC STX11 STX12 STX4 STX7 SUCLG1 SUGP1 SUGP2 SULF2 SULT4A1 SUMF2 SUMO3 SUN1 SUN3 SUPT5H SUSD3 SUV39H1 SUV39H2
SWAP70 SWSAP1 SYCP3 SYN1 SYNGAP1 SYNJ1 SYNJ2BP-COX16 SYNM SYNPO2 SYPL1 SYT1 SYT13 SYTL2 SYVN1 SZT2 TAC1 TADA3 TAF11 TAFA5 TAGAP TAMM41 TAOK1 TAP1 TAPBP TARP
TAS2R38 TBC1D13 TBC1D14 TBC1D17 TBC1D2 TBC1D22B TBC1D25 TBC1D28 TBC1D3 TBC1D32 TBC1D3B TBC1D3C TBC1D3F TBC1D3H TBC1D5 TBC1D9B TBCC TBL1XR1 TBL2 TBL3 TBP TBX10 TBX21 TBXT TC2N
TCEA1 TCEA2 TCEAL1 TCEAL4 TCEAL8 TCEAL9 TCF12 TCF25 TCHHL1 TCN1 TCP11 TDG TDP2 TEAD1 TEAD4 TECPR1 TECR TEDC2 TEF TELO2 TENT4A TENT5A TERF1 TESMIN TET1
TET2 TEX19 TEX264 TEX29 TEX35 TEX44 TFAP2C TFCP2 TFDP1 TFDP2 TFR2 TFRC TGFBR2 TGIF1 TGIF2LX TGIF2LY TGM1 TGM3 TGM4 THADA THAP3 THAP5 THBD THBS3 THEMIS
THOC1 THPO THRAP3 THRB THSD7A THUMPD3 TIE1 TIGAR TIGD5 TIMD4 TIMM29 TIMM44 TINAGL1 TIPARP TIPE1 TIPRL TIRAP TJP1 TJP2 TKTL1 TLCD1 TLCD3A TLCD5 TM7SF2 TM7SF3
TMA16 TMA7 TMBIM4 TMC6 TMED2 TMED4 TMED7 TMEM102 TMEM127 TMEM132A TMEM132B TMEM134 TMEM144 TMEM161A TMEM161B TMEM169 TMEM170A TMEM170B TMEM174 TMEM175 TMEM177 TMEM192 TMEM198 TMEM205 TMEM216
TMEM234 TMEM237 TMEM243 TMEM255B TMEM259 TMEM263 TMEM38A TMEM39A TMEM39B TMEM41A TMEM50A TMEM52 TMEM54 TMEM59 TMEM59L TMEM64 TMEM68 TMEM71 TMEM87B TMEM91 TMEM9B TMOD2 TMX3 TNFRSF10C TNFRSF13C
TNFRSF14 TNFRSF18 TNFSF14 TNFSF15 TNIP2 TNNT1 TNNT2 TNRC6B TNRC6C TNS2 TNXB TOB1 TOGARAM1 TOLLIP TOP6BL TOX2 TP53BP1 TP53I13 TP53INP1 TP53INP2 TP63 TPD52 TPR TPSAB1 TPSD1
TPST2 TRA2A TRAF2 TRAF3IP3 TRAF5 TRAPPC12 TRAPPC4 TRAPPC5 TRAPPC6A TRAPPC9 TRDMT1 TRIM10 TRIM16 TRIM17 TRIM25 TRIM28 TRIM32 TRIM33 TRIM34 TRIM37 TRIM41 TRIM46 TRIM47 TRIM58 TRIM66
TRIML1 TRMT10A TRMT11 TRMT1L TRMT44 TRMU TRO TRPM1 TRPM2 TRPV1 TRPV2 TRPV3 TRPV6 TSC1 TSC22D1 TSC22D2 TSC22D3 TSEN34 TSLIG1 TSLIG3A TSPAN1 TSPAN18 TSPAN31 TSPAN33 TSPAN4
TSPOAP1 TSPYL4 TTBK1 TTC1 TTC27 TTC3 TTC39C TTC4 TTC9C TTF1 TTI2 TTLL6 TTYH1 TTYH2 TUBA1C TUBGCP6 TWNK TXK TXN2 TXNDC8 TXNL1 TXNL4A TXNRD3 TYK2 TYR
UBA7 UBAP2 UBAP2L UBB UBE2D1 UBE2D2 UBE2E2 UBE2F UBE2H UBE2J1 UBE2O UBE2Q1 UBE2S UBE2T UBE2V1 UBE2W UBFD1 UBL3 UBL4B UBN1 UBN2 UBQLN3 UBR4 UBXN2B UBXN4
UBXN6 UCN UFC1 UFSP2 UGT1A1 UGT1A4 UGT1A5 UGT8 UHRF1 ULBP1 ULBP2 UNC5B UNC5C UNC93A UNKL UPK1B UPK3A UPK3B UQCC1 UQCR11 UQCRB UQCRH UQCRQ URM1 UROC1
USO1 USP15 USP2 USP22 USP29 USP3 USP30 USP36 USP37 USP47 USP5 USP9X UTP14C UTS2 VAMP7 VANGL2 VASP VAT1L VAV1 VBP1 VEGFB VEPH1 VGF VIP VMO1
VMP1 VNN1 VPS35 VPS36 VPS37A VPS37B VPS50 VPS9D1 VRK3 VSTM4 VWCE VXN WASHC5 WBP11 WDFY4 WDPCP WDR1 WDR18 WDR45 WDR49 WDR5 WDR6 WDR62 WDR64 WDR74
WDR75 WDR81 WDR83OS WEE2 WFDC1 WFDC3 WFDC6 WHR1 WHRN WIPF1 WNT1 WNT10A WNT10B WNT16 WNT5B XAB2 XAGE2 XCL1 XCL2 XG XIRP2 XPO5 XPOT XRCC6 YBX3
YJU2 YKT6 YME1L1 YPEL5 YTHDC1 YTHDF3 YWHAG YWHAQ YY1AP1 ZAP70 ZBED3 ZBTB11 ZBTB14 ZBTB17 ZBTB2 ZBTB20 ZBTB25 ZBTB32 ZBTB35 ZBTB46 ZC3H11D ZC3H12A ZC3H3 ZC3H4 ZC3H6
ZC3HAV1L ZC3HC1 ZCCHC14 ZCCHC2 ZCCHC24 ZCCHC4 ZCCHC7 ZCWPW1 ZDHHC3 ZDHHC4 ZDHHC7 ZEB2 ZER1 ZFAND2B ZFAND5 ZFAND6 ZFHX4 ZFP3 ZFP30 ZFP41 ZFP62 ZFP64 ZFP69 ZFP90 ZFX
ZFY ZFYVE1 ZFYVE19 ZFYVE27 ZGLP1 ZIM2 ZKSCAN1 ZMAT1 ZMIZ1 ZMIZ2 ZMYM1 ZMYND15 ZNF10 ZNF100 ZNF12 ZNF124 ZNF133 ZNF142 ZNF143 ZNF160 ZNF169 ZNF18 ZNF181 ZNF182 ZNF185
ZNF189 ZNF195 ZNF200 ZNF202 ZNF212 ZNF213 ZNF217 ZNF232 ZNF273 ZNF275 ZNF277 ZNF28 ZNF280C ZNF304 ZNF317 ZNF326 ZNF331 ZNF335 ZNF34 ZNF347 ZNF354A ZNF358 ZNF383 ZNF384 ZNF396
ZNF408 ZNF410 ZNF426 ZNF429 ZNF430 ZNF438 ZNF446 ZNF454 ZNF460 ZNF461 ZNF468 ZNF473 ZNF474 ZNF490 ZNF493 ZNF516 ZNF543 ZNF547 ZNF555 ZNF565 ZNF571 ZNF574 ZNF576 ZNF592 ZNF594
ZNF597 ZNF599 ZNF610 ZNF620 ZNF630 ZNF644 ZNF648 ZNF649 ZNF653 ZNF667 ZNF670 ZNF672 ZNF674 ZNF675 ZNF680 ZNF681 ZNF683 ZNF691 ZNF703 ZNF705A ZNF713 ZNF750 ZNF75A ZNF76 ZNF77
ZNF773 ZNF778 ZNF789 ZNF792 ZNF829 ZNF83 ZNF837 ZNF839 ZNF845 ZNF85 ZNF865 ZNFX1 ZNHIT2 ZNHIT6 ZNRD2 ZNRF1 ZP4 ZPR1 ZSCAN10 ZSCAN2 ZSCAN20 ZSCAN31 ZSWIM1 ZSWIM7 ZUP1
ZZEF1
